Transcription factor: WRKY45 (AT3G01970) (part 3 of 3)
Species: Arabidopsis thaliana
Database: AGRIS AtRegNet

DAP-seq targets, PMID 27203113, continued:
AT3G20160, LPPepsilon2, RLP4, BAG1, ABCG16, AT5G16990, NPSN12, FLOT1, AT5G43410, AT1G65870, AT4G20430, LCR27, GUS1, AT5G59500, AT5G57720, AT1G56700, AT1G80520, MYB87, AT5G02615, AT5G18210, AT3G15240, AT4G16380, LAG13, AT2G26380, NSP4,
XTH33, HA5, AT1G17600, AT5G37478, AT3G18535, NAC074, AT3G11300, AT4G26130, NAI2, AT3G14830, UBP4, AT2G03932, AT1G30310, AT3G12870, SKIP16, AT1G67480, BEE3, ORC1B, AT4G03230, AT4G00895, AT4G23580, GPAT3, SAG21, AT4G24310, PSK1,
BSL1, RLP21, ZW18, AT2G14110, AT1G60180, AT1G02270, AT4G13820, MED10A, AT5G58410, AAP5, DUF4, AT2G28940, AT1G53370, RLK4, AT1G78060, AT3G05950, ABF4, AT3G09060, BCCP2, AT4G32390, PP2C74, AT1G63530, AT5G04045, AT4G17565, XPO1B,
AT1G27060, RD21B, GPX5, LCR39, PP2-A3, AT1G62270, AT5G37210, AT4G00356, NUDX26, AT3G46140, AT5G62970, DOF4.3, NSI, BEH3, AT5G64250, AT5G52390, AT1G03830, AT5G38393, PFK1, AT3G25210, AGP18, AT1G72855, TIP1;3, NRPC2, AT4G35940,
CIPK4, SHV2, AT5G03660, AT5G51620, FUS6, AT3G49140, AT5G40275, AT4G26210, BRU6, AT5G49110, LCR43, AT5G23212, AT3G48020, AT5G37450, AT3G07320, SHW1, AT1G66210, AT3G16432, AT1G07473, AT3G16300, FUS3, AT5G52140, AT1G15840, AT3G20270, AT3G59320,
RALFL32, AT5G35738, CRK38, AT1G64760, AT1G21010, AT2G39710, AT5G60530, AT1G19650, COBL1, CYP86C1, AT2G47010, SYTB, AT1G14780, DIR6, AT3G21965, AT1G33090, AT1G49032, LACS1, AT3G43890, AT1G26390, NLA, AT2G28660, FRS1, AT4G22305, AT1G65486,
AT4G08145, AT1G68360, PHS1, HLECRK, AT3G27400, CNGC9, AT2G28060, GASA5, AT3G17140, PLL5, AT5G41140, NUDT5, AT1G77270, AT1G65720, SCL3, AT2G19880, E12A11, PAT1, SAM-2, GLR5, ACS1, AT3G63240, AT3G13280, AT1G27620, MSR2,
AZG1, AT1G23560, AT5G17270, AT1G02410, MYB4R1, AT1G69580, AT5G39850, AT5G60570, NUDT12, AT5G14260, PARP2, AT4G20006, AT5G25820, AT5G53592, iqd21, AT3G24840, AT1G34044, CYP96A3, AT2G42020, RS41, AT5G50460, RWP1, EMF2, AT1G69160, YUC8,
AT1G03370, AT1G52200, I-2, AT1G62550, MYB102, AT4G02340, SCRL19, AT5G02520, AT2G32295, CYP81K1, ABCI17, AT1G18700, FLC, ALAAT2, GLK2, AT1G75900, AT1G72740, AT3G19663, KCS12, NRS/ER, AT1G73630, AT1G66440, JP630, CYP704A2, CENP-C,
AT1G47705, BLH1, AT3G29120, AT3G01175, AT3G07190, IBR5, AT1G43150, AT2G34315, AT2G11140, AT5G45310, WRKY54, GFAT, AT3G19850, IDD5, XTH20, MLO4, LIG1, AT2G15555, AT1G16930, MIR156d, AT1G43835, MEE62, AT2G47540, AT5G02670, GAMMA-TIP,
AT4G30020, AT5G27930, AT4G12790, AT3G58180, AT4G23080, IAR1, AT4G28350, AT1G02750, AT4G04972, AT3G12390, AT2G14090, AT3G46860, PR-1-LIKE, EDA6, AT5G26830, HDG8, AT5G44920, AT2G05260, LSF1, AT5G36090, HB-1, RR24, DCAF1, CCoAOMT1, AT4G27810,
AT2G15840, AT5G01732, AT3G07273, ROPGEF11, AT4G33910, SRS5, AT2G45220, SERPIN1, AT5G65370, AT3G29330, AT5G03020, AT4G36470, AT3G20350, WAKL2, HB53, AT3G43146, C/VIF1, PHYLLO, AT1G14580, AT5G56544, AT1G11330, AT2G33780, AT4G16141, AT1G16520, AT1G74010,
AT3G26130, AT1G52900, MYB9, AT2G13080, AT3G55700, iPGAM1, AT5G65180, PRX52, AT1G35545, PUB14, AT3G17780, AT5G09670, AT1G79150, AT3G08910, SECE1, AT3G01513, ATFP8, NHO1, AT2G23820, ERO1, AT1G33880, TLP4, DAR4, AT1G09370, AT3G03500,
AT5G51260, AT3G63052, AT3G42780, AT1G02610, AT3G07760, AT2G28870, AT5G01715, RAP2.10, AT5G10120, AT5G10310, AT1G51530, AT1G64870, EPF2, AT1G18910, GSTT3, AT1G79130, AT4G32640, AT2G21300, AT3G59260, AT3G28810, AT1G34095, VAMP725, AT3G10780, AT2G22802, KU70,
AT1G55440, LCR37, LCR36, AT3G21540, ACS5, AGD1, AT1G74440, AT5G42220, ESK1, AT3G62080, AT1G53163, TRZ3, AT5G37040, PA200, AT4G30150, SK32, AT2G28090, scpl21, AT1G35300, CYP707A1, AT1G30320, AT5G24735, AT2G12640, AT1G52130, AT4G23520,
AT2G19796, AT4G38225, ABCB24, LCR16, SCPL15, AT1G09880, AT3G52765, SRO4, AT5G39770, AT3G33030, AT1G04900, ALDH7B4, AT5G40290, AT5G48605, JAR1, AT5G11970, AT3G52285, PIRL8, AT2G29600, AT4G35070, AT1G61750, UGT72E1, TTL3, MIPS1, AT1G34097,
AT5G18750, AT2G18480, AT4G37550, ML5, AT5G35340, AT4G34550, NIP1, NUDX25, GSTU8, PIN7, FRU, TT10, AT4G07475, AT1G76800, AT1G80610, BPS1, FBH1, AT4G39345, AT3G04300, AT5G15390, AT3G01202, AT3G43850, AT2G33200, AT5G02230, AT3G15090,
ABCB5, AT2G28590, AT3G18840, APRR6, AT1G67880, AT3G22750, AT5G17110, SYP42, VMA10, AT2G44040, AtIPCS3, NUDT3, PUB26, AT3G62990, SKdZeta, AT3G11680, STOP1, AT5G13890, SFP1, ZEU1, AT3G01380, AT3G22920, URH1, SPL, AT2G43630,
scpl28, AT3G15650, AT4G39230, AT3G50540, AT1G51270, AT5G18650, AT3G05160, AT1G63820, AT5G51470, CYP86A4, AT4G14226, AT3G28430, PRS3, AT3G01850, IQD1, AT1G27350, AT1G14650, FBD1, AT5G57040, CPD, SHN2, AT1G14688, AT5G62130, AT5G58000, AT3G45440,
AT1G04850, AT3G54240, AT5G39785, AT4G38790, AT1G27850, ZF1, GGH1, SPPA, PUM11, DOF4.7, AT1G74410, hemb2, AT5G09462, AT3G45330, XTH30, LAC12, Nek7, GATA6, GH9B17, CWINV2, AT2G15170, AT2G11170, ARF11, AT5G06560, ERF15,
AT3G42180, UBC26, LARP1c, AT3G61560, CPK21, AT5G19350, AT3G47590, LHT1, AT5G42250, AT1G65550, ABF2, AT1G01180, AT2G41000, AT1G31175, AT2G19360, AT4G18340, AT2G35742, AT1G35600, LCR34, RUP2, AT3G01830, AT1G36622, AT3G11860, NAC2, AT3G27220,
AT4G28780, AT5G48175, AT4G20820, AT2G25200, RUG1, MYB41, AT3G11580, AT5G46900, EGL3, AGD4, TLP1, AT1G63580, AGO4, CAD9, CYP51G2, AT2G24530, MTPA2, AT4G23950, SDG29, MLP328, AT5G45780, AT3G20820, CID10, PP2-A5, NADK1,
AT3G28923, AT1G59950, BAP2, AT5G10290, AT4G06542, AT1G13230, AT4G24050, AT5G52050, AT1G49050, CSLG1, AT5G33230, AT3G51670, AT5G59070, AT5G27220, AK-HSDH I, AT3G33530, UGT72E3, AT3G13950, AT1G12190, BAC2, AT2G44510, AT5G51180, AT1G55460, AT2G30650, AT2G18560,
AT4G12360, AT3G33070, LHT7, AT1G13000, GulLO6, AT3G46186, CLE12, AT1G05510, AT2G41810, TOC34, SAP, EMB2766, AT4G03460, PAH2, AT1G54550, RK2, TT8, MUR1, AT1G28900, AT3G23620, ARG1, AT1G23440, LSH6, MYB62, AT1G31983,
CAL, AT1G48950, HB-2, AT1G11240, PHT1;2, AT1G05670, ASN3, AT1G33900, CLL1, CRK28, AT1G72125, SCRL12, AT3G26147, ECIP1, MYB1, AT5G16567, RRTF1, PPa5, LPR2, AT3G49300, PIRL1, AT1G10705, PUB43, AT3G21140, AT3G25090,
TAR2, MEE47, AT2G39540, TAS3, AT2G24370, AT3G60480, AT5G20045, AT2G13975, CYP82C2, AT3G29431, AT3G55070, AT3G17340, CES101, AT2G28440, AT3G61270, MKS1, AT3G55258, IDD1, VIP4, AT2G27420, AT1G30780, AT5G25270, AT1G25390, AT1G09195, AT4G38480,
IAMT1, AT3G33205, AT3G29725, G3Pp3, ICK3, AT5G63905, AT5G19590, MSH1, AT1G05925, AT3G24570, HK5, SBT4.12, AT2G28010, NUDT18, AT3G52170, HAC1, LpxD1, NAC052, MGP, AT4G31310, FBA4, AT5G24750, AT5G61470, AT4G31450, COBL7,
MEB2, AT1G67060, AT1G72190, AT4G14819, AT4G25610, AT2G29790, HA9, AT4G33170, AT2G03130, SPI, AT4G09060, AAS, RAN1, AT5G51930, AT1G36070, AT3G01930, AT1G05675, LCR71, AT1G07485, ARL2, AT2G26695, AT5G38020, SPPL3, NSH5, FUT10,
CKI1, LOG5, AT1G08340, MOS1, AT1G11490, CAT2, AT1G27750, RHS8, AT1G55880, SPL12, FMO1, AT4G17720, AT2G28960, AT2G05171, AT4G11860, AT3G11420, AT4G10140, AT5G66950, AT2G16530, AT4G17790, LGT8, MLO6, JAL34, PER64, HAP6,
AT5G27925, AGP2, FMO GS-OX3, AT5G53588, AT3G61700, AT3G47610, MYB29, MYB21, ZCF37, AT2G11910, NLP7, HCF164, ZFP1, AT3G18950, AT1G11300, TRM9, AT3G12850, AT3G20975, AT5G11090, EYE, AT1G12180, AT1G76520, AT4G16220, AT3G07230, AT4G39060,
AT3G29220, TPR13, JAZ5, WOX14, AT1G50410, AT1G75810, CYCD2;1, SOX, ANX2, AT1G43770, AT1G11362, AT1G35780, AT2G01790, CRK18, AT1G30740, AT4G33770, AT5G50220, UBP11, CSLA14, AT2G19790, AT5G38396, LOL2, AT1G62870, UVR8, EXL7,
MIR780, FAB1A, PIP2A, AT2G04300, AT2G14520, MIR827, AT2G05410, RPP13, AT1G72950, ZFN1, ABCC1, GC2, AT1G59770, sks8, AT1G02260, RIN13, CKB3, AT4G31430, AT1G52070, AT1G34570, MEE34, AT3G29034, AT3G32425, CDS2, FLS2,
AT4G01270, TCP24, AT1G60760, AT1G51520, AT4G01380, AT1G28740, ATMND1, EMB3127, A/N-InvB, AT1G51790, AT1G09160, MAKR1, WRKY3, AT5G24940, AMP1, REV3, AT3G49160, AT5G11550, AT5G26050, AT3G51350, AT3G29785, NUDX27, MTM2, AT2G30300, AT1G78865,
FRO5, RTFL11, AT3G62580, AT3G23300, AT5G32678, AT1G69900, AT3G50337, AT1G05950, AT1G29850, LOX4, AT2G32450, AT1G04680, AT2G35850, AT1G12070, PHB3, WAKL1, AT5G18180, AT3G51340, MTM1, AT1G61830, AT1G27690, AT2G33950, AT2G28920, AT2G47200, AT4G15720,
AT4G37240, G6PD2, AT1G15757, AT5G25050, HSK, TPS10, AT1G49030, CM2, VCL1, NRPB3, AT1G33260, AT3G10300, AT2G24165, AT5G44568, AT4G29440, AT4G08351, AT5G36937, RLP6, AT3G23530, RAP2.2, AT3G54270, CPL2, AT5G10410, AT1G55221, CA1,
MIR319a, AT5G62140, AT1G28007, TOM22-V, AT4G06702, MOT2, AT4G00300, VPS25, AT5G24260, AT1G23201, AT1G16670, AT5G42905, PBS2, AT2G44760, PDIL5-4, AT5G21105, AT5G35932, AT5G49448, AT2G46495, AT5G23380, AT3G52500, AT3G62630, VAT1, BGLU33, AT1G12938,
AT3G03610, LOH1, AT1G22060, AT2G44220, AT5G03580, WOX7, AT5G59490, AT2G14160, LUL4, AT2G39580, AT1G54880, AT5G40460, ATCHR12, AT3G48745, AT2G33690, XTH29, AAP1, WIP4, AT5G53940, AT5G43180, RKF1, AT5G46130, KP1, AT3G14025, AT5G36920,
AT1G58037, AT5G25320, CRF11, AT3G07750, NAK, AT1G73570, AT5G35580, MYB13, AT1G78400, MIR173, AT1G67270, MLO2, FAR4, GDAP1, AT2G25730, AT3G24610, DCL3, GDH1, AT1G37120, DL1C, ASHH3, AT2G33910, pEARLI4, AT4G35720, OPT7,
VPS41, AT2G30984, AT5G51270, AT1G62301, AT5G14520, BGLU17, AT1G63730, AT1G69050, BEH2, RAPTOR2, AT1G53633, AT3G57640, AT4G09530, AT3G44274, OWL1, AT1G24068, VFB2, SOG1, TOPP8, HMG2, AT5G41380, AT4G23730, AT1G74820, AT2G16410, TBL42,
NAC032, AT5G10820, AT1G72010, CAMBP25, AT1G21770, CYP71B2, AT5G12850, AT2G06822, ACLA-2, AT1G13820, AT3G16565, GTB1, AT1G79890, AT4G31980, AT5G42740, AT1G45229, AT2G44390, AT1G69420, AT5G33432, ATG2, AT2G07880, ALPHA DOX2, GRP14, AT2G10950, AT5G38820,
HERK2, AT3G53668, CRK5, CPK14, NST-K1, SFR6, AT3G25610, AT3G22057, AT1G52320, AT5G62890, RTL1, AT5G60548, AT2G04580, AT3G25080, AT4G12010, U2.5, TBP1, DRM2, BAM7, AT5G37476, AT2G22160, AIR12, SGR9, AT3G04470, AT5G03795,
AT5G32702, HSL1, MLO3, AT3G20360, AT4G14920, AT4G17915, ZTL, IGMT3, BBX15, AT3G59470, RALFL33, AT4G37235, RST1, AT5G46260, AT3G48860, AT2G18162, CLE41, AT1G01390, AT3G06570, TPR15, AT1G15810, AT3G44970, AT4G36370, AT2G42170, GolS1,
DAW1, AT3G57630, AMY1, AT3G51690, MYB51, AT1G65900, ERF7, SIK1, AT1G73740, AT2G31860, ABCG38, AT4G36500, AT4G08953, SMZ, AT3G46370, AT1G72600, BAM1, AT2G03821, CAD6, AT5G41720, AT3G50340, GA20OX5, PCR2, AT4G34270, AT3G09830,
AT5G46780, APG12B, AT1G24530, WAT1, ACS11, AT2G04042, RLP2, SOFL1, AT1G31840, AT2G13910, AT4G04670, AT1G56210, AT4G22960, ANT, AT4G26480, AT1G33590, EXPA8, HCF107, AT2G20780, BNS, AT3G49200, AT5G08440, AT3G62330, CINV1, AT1G07160,
AT4G15053, AT5G02940, AT1G73170, AT1G61550, AT5G19015, AT1G01660, BIGYIN, WRKY75, AT2G46150, AT3G62640, AT2G13851, ERCC1, AT1G13380, TT12, AT2G34240, IPT5, AT5G43910, AT5G42010, AT1G26410, AT1G22200, AT5G27900, AT3G06210, TOP1BETA, RDUF1, AT5G55270,
AT5G30380, AT2G26270, AT2G40990, GalAK, AT2G40520, RFO1, AT3G19610, AT4G16840, AT5G20170, AT4G28088, TPS8, AT1G11670, AT5G39020, JAZ1, ABCC3, AT1G17970, GRP3S, AT2G44370, AT3G52920, AT5G48770, AT1G43897, AT3G28480, AT5G06750, AT1G76620, AT1G54410,
AT1G22180, AT5G60270, RABA6b, AT3G16510, CER7, THO7, CYP94B2, AT3G55840, AT5G65925, AT5G26620, ADSS, AT3G29970, LCR59, AT1G35143, AT4G27250, AT5G67460, RLP18, MEE14, AT1G19968, AT2G23710, AT4G22066, DGL, AT2G40630, AT3G21338, AT5G59080,
AT2G32315, TADA, BEH1, TIR1, AT1G72141, EML1, SULTR3;2, emb2739, AT2G41233, AT4G05590, AT2G25409, GDPD3, AT4G26960, AT2G46630, CCR4, AT3G46350, AT4G01897, AT2G47250, AT2G02210, AT3G54790, AT5G53110, AT1G11370, AT3G26747, OLI2, AT3G04700,
SWEET9, AT2G44780, AT4G34450, AT4G28830, AT2G40205, AT2G42460, AT3G21300, LBD11, AT5G62610, NTMC2T6.1, DSEL, OFP13, CYP78A9, AT5G01660, AT4G12490, AT2G15780, Kin3, CMT1, AT4G01925, AT3G49340, AT1G61620, AT3G45390, AT4G16855, AT5G37330, TRFL1,
AT5G45000, MGT4, AT2G30660, PIRL6, AT1G13940, CYP76C3, AT1G31130, AT1G57700, AT1G26270, AT3G22053, AT5G63620, AT1G21920, AT4G36230, PBE1, AT1G33970, AT2G33350, DES-1-LIKE, AT4G19220, AT4G07820, AT2G02730, AT2G39210, AT1G30945, AT5G56890, AT1G15350, HAT2,
AT4G07795, AT2G25355, NHL25, AT4G04730, AT2G43890, NRT2.2, KCS18, CYP81F3, EMB2765, AT5G16230, AT1G61660, SBE2.2, AT4G05500, AT1G70900, AT3G44717, AT3G30705, AT3G27090, AT5G48560, AT5G55056, AT4G16810, PRH75, AT1G55535, PEN2, AT3G15420, AT3G06680,
GGH2, AT4G16563, AT3G30335, AT1G15250, AT1G55260, AT1G35537, CYP89A2, AT3G56750, AT3G48880, AK-LYS1, AT4G06534, AT4G32870, CALS1, RLP46, TAS3b, AT2G16660, CNGC3, AT1G21060, AT1G69150, WAKL10, TBL28, AT3G42792, AT5G49430, AT3G15710, AT1G63860,
ASG2, AT1G52565, AT2G32340, AT5G56747, AT2G04500, AT3G61200, AT2G11610, EME1A, VHA-A1, bZIP2, DIN9, cycp3;1, AT3G43450, ATP-PRT1, AT2G28780, AT5G37240, AT4G05040, ETG1, AT1G54750, FRO1, CAMS1, AT2G44330, AT1G17500, AT1G35745, AT5G66310,
CHR34, AT3G43200, MEMB11, WOX1, AT5G25040, AT2G14635, TPC1, FKGP, AT4G04296, AT3G44093, AT4G36080, AT4G17486, HDK, AT2G04810, RA-5, ECA3, AT1G18850, AT5G04860, AT4G16650, AT5G67020, AT4G35750, AT1G78850, NPC1, GRF6, AT3G47110,
LOG4, Fh5, AT5G46295, UGT73B5, AT2G40113, AT1G60970, AT3G54980, UCH1, AT5G25260, AT3G08600, AT4G09120, AT4G04745, AT3G24460, RHM1, AT1G21280, CCR3, AT2G32380, AT3G19550, DGS1, CRK27, AT4G17650, CB5-E, CYCD1;1, AT3G10180, AT3G17710,
CYP79B2, AT1G65541, AT3G07180, AT2G36860, AT3G42803, AT4G24920, AT1G30550, TZP, AT2G42060, OFP18, AT3G44805, AT4G04090, AT4G24060, ERG28, AT2G22820, AT2G18115, AT5G55010, AT1G01490, Y14, AT5G14510, AT4G32620, PEX11C, GNA1, AT4G17150, AT1G67620,
PGSIP7, eIFiso4G1, AT4G05080, VAMP727, PUP1, AT1G49570, AT3G21320, AT1G62050, LCR31, XIA, CNI1, AT2G31800, AT2G36440, AT4G11521, UMAMIT10, ABI1, TPR10, AT1G05894, AT4G08949, AT3G59570, AT5G24240, PHT4;1, AT1G30590, AT2G46735, AT3G27540,
RLP5, AT5G57120, AT3G23040, AT2G31730, AT1G65690, CRK41, HDG7, NRT1.1, LECRKA4.3, AT1G17930, AT4G08340, AT5G44550, AT1G35115, AT5G53720, AT5G09290, FRO2, AT2G11330, AT3G19310, AT2G13190, PROPEP3, WCRKC1, AT2G35208, AT4G37700, AT4G13040, AG,
ENODL18, RLP7, DIT2.1, RPS5A, AT5G38260, AT4G06572, EMB2729, BCA4, AT1G30640, CIPK22, MEK1, AT3G23390, AT5G37540, AT1G26940, AT5G38610, CWINV5, AT3G20620, AT1G57670, AT4G01110, NET1B, AT5G24352, AT4G18180, AT5G07170, CIPK23, PHR1,
RGLG4, AT3G62260, AT1G28830, MMT, AT5G48500, CYP94B1, IDL5, AT3G17500, AT1G78070, AT5G28830, PMD2, AT4G07630, RPT2a, AT2G29310, AT3G43240, SYN2, AT5G28235, GAD, AT4G19340, AT5G57747, AT3G44060, DRD1, HDA18, AT1G68650, RALFL31,
SRF5, AT5G60978, HDG1, MYB55, AT5G52850, AT3G52710, HTA11, RHM3, AT1G55930, RS40, ABCG41, CCD1, AT4G14280, AT4G21920, AT1G61980, MYB73, AT1G23330, AT1G30190, AIG2L, AT5G24320, AT2G17490, AT1G12930, AT4G38810, AT5G01950, WRKY47,
AT1G52700, BLH11, AT3G18940, PPI2, AT5G24220, AT5G25860, UVR3, AT3G29075, AT1G50830, AT5G10970, AT5G14020, NAC083, TSBtype2, AT1G15790, AT2G35658, AT3G57540, CAT1, RLP38, AT4G37705, AT2G36895, AT1G27180, FAF2, AT4G06571, AT1G75140, GC4,
AT1G15405, AT1G69110, AT5G44680, RLP36, APY1, AT1G76440, AT3G01740, XRI1, AOX1A, AT5G01734, CAM6, VSP1, AT2G15327, STN7, AT5G17500, ARCK1, AT4G27020, AT3G57958, AT5G50120, AT5G08230, CM1, RBL7, AT2G43610, NAS2, AT4G00560,
AT3G12900, LBD35, AT2G45850, AT2G32170, AT4G18501, AT2G24395, AT1G42420, AT5G66860, AT3G22850, AT1G19020, AT3G23690, AT1G32250, ATG8G, RR3, POK, AT1G49000, AT3G02840, AT2G13274, AT2G06090, IPT7, AT3G23175, BBX21, UGT71C1, TSD2, OASC,
AT3G26440, AT2G40250, AT1G59865, AT4G33100, AT2G36950, AT4G34180, AT4G26380, BBX18, PERK3, AT2G37435, AT1G78410, SEF, OFP12, AT5G07310, AT4G38900, AT5G10190, XTH18, AT5G56530, MYB66, ABCG22, AT1G05120, ATBFRUCT1, AT4G21865, AT2G36560, AT1G60783,
AT1G31220, AT1G68630, AT2G21860, PTAC12, AT1G66245, MVD1, MSL6, AT1G70810, RMV1, AT5G57840, AT2G18150, AT2G20030, AT1G80030, MAA3, AT1G73820, AT4G21903, ACA11, YAB5, AT4G38650, AT2G16930, AT5G47635, AT3G51660, NGA2, AT1G64330, HMGB6,
ckl4, AT1G05440, AT4G21215, AT4G11320, AT5G27750, AT4G19190, AT2G30190, emb1967, CRK23, AT1G18740, ADF8, AT3G62790, DGAT3, CSLE1, AT4G17950, AT3G26610, AT1G49590, AT5G24430, AT5G05010, AT3G10760, AT3G59110, AT3G29170, TI1, AT3G60260, AT1G74780,
MIR166a, AT3G03160, AT3G09410, AT1G06000, AT3G24510, ABCB12, AT1G64830, MYB86, AT5G25360, ABCB15, AT5G16210, AT1G74750, RR20, APC7, AT1G55040, AT2G09992, AT2G20350, AT1G22890, ARF21, AT1G44120, AT2G44798, AT1G76290, AT1G56553, ATHM2, AT1G31540,
ATR2, AT2G28570, ORA59, AT3G46840, RPN8A, AT5G57230, AT1G71870, AT3G42251, AT5G44375, ASP2, AT3G58193, AT1G77530, AT2G15690, AT3G54040, AT1G35340, AT1G11320, AT3G53190, CcdA, AT5G10080, ARV1, AT1G67820, PH1, AT4G18000, AT1G70590, AT4G05060,
AT3G24420, CYP71B34, AT5G43420, AT4G30350, ISU1, emb2746, AT4G39670, DIN2, MOS7, TDR1, AT4G11300, AT1G68110, AT1G09620, ARF14, EB1B, CER3, AGL57, AT5G47730, AT4G28070, NIMIN1, AT4G34420, AT5G35118, SIEL, AT1G78190, AT1G06790,
AT2G37880, AT5G38210, A/N-InvF, PEP7, AT4G26470, BGLU40, sks7, LARP1a, AT1G70740, AT3G44710, AT5G53135, AT5G55150, DOF2, AT4G15165, OBE2, AT5G43030, HIPP22, WRKY71, AT3G55550, AT4G11930, OPT8, AT3G22540, AT1G70944, CAS1, AT2G44581,
AT4G10780, AT1G55650, AT3G27340, AT1G12460, AT3G20150, ABA2, AT1G14390, AT1G47770, AT3G58530, AT1G53330, HST, YSL3, AT4G15120, AT4G04426, AT3G56230, AAP8, AT2G22030, MOB1-like, mtHsc70-1, AT3G17920, EMS1, TOPP1, AT3G13965, AT3G29773, AT2G40200,
AT1G04645, FUT4, AT3G58630, AT5G24190, OASA1, TYRDC, AT2G46620, FANCM, PIP5K3, AT1G02650, AT3G47380, AT3G07890, AT5G60710, AT4G33400, AT3G10260, AT4G09110, AT2G47740, CNGC6, PEPKR1, AT2G29220, AT1G56460, PSBY, RGF2, Pol{lambda}, AT1G03982,
AT3G06130, AT2G38100, AT2G28080, AT3G58210, LCR48, AT3G62650, AT1G65130, AT4G22650, CPK5, AT4G08670, AT5G46580, ARF1, AT4G22470, AT2G43640, ATRX, HCD1, MES15, AT3G57470, AT5G41170, AT3G19360, RGTA2, NUDT4, NAD-ME1, AT2G35680, PUP4,
AT2G27160, PUB8, AT3G52490, AT3G42255, AT5G47950, DWF4, NOL, UMAMIT37, AT5G66820, RSW10, AT2G03972, AT5G15870, AT5G11850, RALFL21, CLV1, AT2G30220, AT1G64405, CYP78A5, AT5G42560, CML11, AT1G18900, AT1G65483, AT5G09370, GPX7, AT2G27310,
AT1G57790, emb1441, PP2-B2, LAP1, AT5G51410, MYA2, AT1G71730, AT5G44220, NAC6, TH1, ILA, RGLG2, AT5G10605, AT5G64090, AT5G03140, ABCI12, SYN4, ZYP1b, OFP8, AT3G33055, AT3G11500, SGR4, AT3G10330, CZF1, PAP3,
AT1G35660, LOB, AT1G11360, AT2G01560, AT5G32450, AT3G50120, AT1G51300, AT3G58890, AT1G30280, AT1G07170, AT4G10860, AT1G54445, AT1G26470, AHP5, AT4G11990, AT5G27495, PDF2.1, AT1G63740, AT1G05550, AT3G48080, RFR1, AT2G13940, HGO, RGXT2, AT2G01130,
AT2G25460, AT4G38950, AT1G21286, RHA1B, AT2G33140, AT2G34700, AT2G43590, AT1G73325, AT1G32690, AT4G26940, DJ1F, RVE8, PRL, AT5G46070, AT2G23270, AT5G51800, ALG10, AT4G16146, AT5G55440, URED, CLE2, AT5G28515, AT2G42300, WRKY23, AT5G36903,
AT1G12380, AT3G48650, TRN2, PUB12, AT1G44820, TIF3H1, AT1G51823, AT5G16070, XTH31, AT1G60830, nPAP, CDL1, AFB5, MIR160a, GSTU11, SWEET7, AT5G03700, AT5G05400, GRF4, AT3G43550, TET13, AT5G38310, CYP718, CLPP4, RBL1,
AT5G19230, AT2G20280, ABCG1, FACE2, AT1G34750, AT5G48680, pPLAIIIbeta, AT2G13665, ALATS, WOX10, AT2G14570, AT1G61470, AT5G44290, ELF4, AT5G35380, AT5G50310, AT4G30380, PEX5, AT5G65130, AT5G43066, AT1G18490, AT5G25280, GGPS4, AT5G40510, AT3G44261,
AT1G56480, SPS2, AT3G54680, AT5G19290, AT3G45690, SUVR2, AT5G08240, DEG12, AT4G01200, AT2G39415, GALK, AT5G59662, AT4G33467, E2F3, ZFN2, AT2G06280, AT1G63600, CRLK1, CPK32, AT1G06260, AT3G32435, OCT2, AT5G15260, AT5G45670, DR4,
AT1G77480, AT1G61400, UBP16, AT3G45638, KOR2, AT5G54860, CSN6B, AT2G31420, CYP706A7, AT5G35860, AT4G24550, AT1G20990, AT1G68140, ACA8, ATRER1C1, NRT1.7, XLG2, AT1G07728, AT1G43030, PEX11D, AT4G18660, AT4G39970, AT3G56300, AT4G26040, AT1G21730,
AT5G23340, AT3G06778, AT2G48030, AT3G09110, AT3G54780, MSS1, AT5G40270, AT1G02575, AT5G03490, AT3G44935, AT5G40680, UBP15, NIP3;1, AT3G48490, AT1G78530, PRP40A, AT1G70581, AT3G58280, AT5G47435, AT5G52940, AT1G48730, AT5G01200, AT5G24230, AT5G64120, ALF5,
AT5G48140, AT2G32520, SMAP1, LOL1, ROPGEF14, AT1G19835, AT4G27850, AT1G71300, AT5G49580, ARO4, AT5G20820, AT3G46600, GBF3, ICK5, AT4G23090, UTR2, AT1G74640, AT5G04310, TOPP9, AT1G50130, AT5G06360, AT1G77220, TPR3, AT4G12870, AT1G28920,
AT5G57150, ABR1, AT5G46890, AT4G35710, AT5G51780, AT2G38660, AT1G61475, CCT1, AT3G60110, AT1G45238, AT5G36980, AT3G32047, AT5G09850, AT3G55050, AT5G36925, AT4G17440, AT3G03852, TH7, AT5G08680, AT5G15790, AT3G45670, AT1G14455, AT5G65500, AT4G39420, ATGP4,
AT1G10310, SK18, FLP1, AT3G29033, AT5G08670, CRL2, AT5G11340, AT4G01890, AT4G25320, AT4G37710, AT4G19570, EXO70B2, SWI3B, AT2G46493, AT1G48070, AT4G10613, AT1G27170, AT4G31460, AT3G11320, ENODL16, SCRL9, AT1G72200, AT4G29780, AT3G43955, ARGOS,
KTI1, AT1G54200, KICP-02, AT1G15620, AT3G50160, AT4G00200, UGT71B5, AT2G14810, AT5G43196, SQE3, HMA3, AT1G66310, RLP48, AT5G38440, AT5G12930, AT2G32320, AT1G80831, AT5G44380, ACI1, AT1G07476, KEA6, AT2G01480, DGAT2, AT5G62720, PK3,
AT3G25240, AT3G26490, CRK25, AT5G35607, AT5G17780, DSS1(I), RGP3, AT3G43420, AT3G24070, ALY1, AT4G23390, JAZ10, AT1G76580, AT1G64295, AT1G12670, FLR1, PSAL, AT3G20380, AT1G66480, AT3G04545, AT3G30300, SNRK2.9, ERF-1, AT2G21550, AT5G21110,
AT4G08395, KING1, MPK11, AHG2, AT3G21650, AT1G14600, AT4G24290, AT2G40020, RECQ4B, ERD5, AT5G11140, PBL1, AT5G19300, AT3G57820, AT1G22403, AT5G38270, MCT1, AT4G22030, AT1G19030, AT5G41550, AT4G35785, FAS2, AT4G12170, AT5G03705, AT5G62660,
GBF6, AT5G45510, QWRF2, AT4G32560, AT4G30390, AT3G54530, AT4G09090, AT5G52965, AT2G28310, PIN6, AT5G57535, AT5G52810, MIR773a, AT5G19250, AT1G67460, RAC6, CYCT1;3, AT5G22270, AT5G28580, GPAT1, AT3G50130, BGLU24, AT1G01100, AT1G54905, AT3G06000,
AT4G33140, AT3G18620, DCL2, AT5G38900, AT5G39000, AT5G45500, BGLU12, AT1G56540, AT5G22280, AT5G65470, THY-2, AGF1, AT5G42950, CIPK12, AT4G15563, AT2G28750, LSH1, AT5G14035, AT5G23610, AT1G43280, AT3G50350, AT4G32030, NAKR2, AT1G14240, P4H5,
AT4G08490, XTH2, AT5G51730, AT3G55646, HAC5, PGL1, EXO70C2, AT1G51040, AACT1, AT1G62080, AT4G28930, AT3G23600, AT1G02070, AT4G36960, WRKY55, NRPE5, Hsp70-2, HXK3, MDAR6, RER1, AT3G60370, AT1G26100, AT1G56380, AT2G24735, AT3G13020,
AT4G36700, AT5G48200, AT1G14710, AT5G01700, ATSYTF, AT5G02710, AT2G47550, AT1G52960, AT4G27120, AT1G31335, AT3G61545, AT1G05710, CYCD4;1, AT4G26660, AT1G62920, AT1G24140, AT4G23970, AT5G47420, AT1G77730, AT3G02250, UPL6, AT1G72700, AT5G22545, AT5G25800, AT1G77145,
UBC5, AT4G10520, KNAT2, AT2G05133, AT2G29810, IDD12, Cand3, AT2G38823, AT5G56840, SIZ1, AT4G09930, CSN5B, AT3G22937, AT1G08270, AT5G44910, AT2G38840, AT2G24480, BAK1, AT4G27840, KAN3, AT1G52110, bZIP1, AT3G13594, QWRF9, AT5G63700,
PDE327, HAE, AT3G15760, ACA1, EMB3114, SIB1, AT4G03380, SR1, AT4G18460, ACA3, AT1G61480, MGH3, BRH1, WRKY42, AT3G56720, CYP76C4, AT3G04000, NRT2:1, AT2G41970, AT5G17100, MYB84, PBP1, CPK6, LYK4, ORP3C,
AT4G36988, AT2G47120, SBT3.5, AT3G04360, AT3G02270, AT1G64680, PEX11A, CYCD3;3, WOL, RPS5, DAF1, AT2G37440, AT3G04490, LOS1, AT2G36600, AT2G46535, AT2G39270, MLO12, AT1G69860, NPY5, AT2G30600, PTR3, AT5G47020, CB5-C, AL4,
AT5G35200, AT1G66090, AT5G58100, AT4G31136, CYP86A1, AT2G43375, AT2G05190, AT1G37113, AT1G08165, AT1G77095, MYB63, AT1G32930, AT1G63750, AT3G52960, XND1, AT1G04230, AT4G36640, SWEET12, ACS8, AT3G17120, ADT4, AT4G20800, RGXT3, BZIP17, LARP6a,
AT1G36630, AT1G21738, AT4G13160, AT3G09030, AT1G71090, AT1G33070, AT2G12462, AT1G64850, MUB4, AT3G44180, AT4G03010, AT3G44205, BSU1, AT4G03113, AT4G23215, EMB2768, AT1G67510, AT3G26770, GER1, AT2G34990, AT1G69450, AT5G23460, LUL3, MYB107, AT5G33415,
AT1G22440, MIR399f, EXPA17, RTFL12, AT3G55860, NIT2, AT1G51900, AT2G16270, AT2G25420, AT3G58420, AT5G22860, AT5G14700, AT3G57460, PIRL2, AT3G04140, AT3G48070, AT1G07380, AIR9, AT5G22390, GRIK1, AT3G32050, SVL2, AT1G56090, AT5G11027, AT5G21090,
AT1G71350, AT2G25950, ALD1, AT4G24780, SHI, AT2G14830, NIA1, PRK, AT3G56880, AT4G12230, AT1G58320, AT3G04600, AT4G03420, BGLU31, AT2G47820, AT3G07510, MKP1, AT2G01008, AT2G20463, MBD1, AT3G29340, RR12, AT5G41810, GAPA-2, AT1G27990,
SPHK2, KCS5, PLDALPHA2, HSFB3, AT3G28695, AT3G22430, GATA14, AT5G10760, TIFY10B, AT1G77525, AT1G35333, AT1G73875, SP1L4, RBOH F, AT4G23510, AT1G79870, LOV1, AT4G31100, LCR60, AT5G17460, AT4G06619, RALFL34, AT1G06090, GSO1, AT4G06549,
AT3G29690, AT3G43710, AT1G49390, AT2G31700, AT5G55040, AT5G13360, BAM3, AT5G20860, AT2G32220, AT3G10880, GRF2, AT1G48268, AT3G22060, AT3G15940, EDS5, HDG3, AT3G49810, CYP86A8, SDR5, AT1G61420, AT1G16800, AT3G07260, AT4G33080, AT5G40090, GSTU27,
AT3G28550, AT4G30910, AT5G60750
